TRIM60P18
Homo sapiens, miEAA, NPInter mature

microRNAs (4):
- hsa-miR-186-3p
- hsa-miR-300
- hsa-miR-381-3p
- hsa-miR-409-5p
